Organism: Homo sapiens
Source: Probes & Drugs

Targets (8):
- RAB9A (RAB9A, member RAS oncogene family): biochemical pActivity 5.35
- NPC1 (NPC intracellular cholesterol transporter 1): biochemical pActivity 5.65
- TP53 (tumor protein p53): biochemical pActivity 4.9
- SMN1 (survival of motor neuron 1, telomeric): biochemical pActivity 4.45
- AMPC: biochemical pActivity 4.4
- TGR: biochemical pActivity 4.1
- LMNA (lamin A/C): biochemical pActivity 8.05
- ALDH1A1 (aldehyde dehydrogenase 1 family member A1): biochemical pActivity 4.9

Compound: PD228092
